Organism: Caenorhabditis elegans
Source: WormEnrichr library Coexpression Predicted GO Biological Process 2018
Set type: genes predicted for the term from their co-expression with genes already linked to it

Genes (200):
toca-1, che-3, nsy-1, ced-11, sdc-3, lrp-2, tln-1, lam-2, atf-2, unc-6, sup-26, plx-2, kal-1, vab-1, unc-40, slo-1, vab-10, mrck-1, ttx-1, egl-19, pat-3, atgp-1, grh-1, sor-1, fmi-1,
cbp-1, col-99, nab-1, apl-1, unc-5, pac-1, snf-1, cst-2, unc-51, dep-1, unc-44, mig-10, ptp-3, dgk-1, set-26, sea-2, alg-1, chd-3, magi-1, elks-1, gei-4, cfz-2, unc-33, coh-1, sax-3,
R09E10.5, nurf-1, zfp-1, rhgf-2, F47G4.4, sma-1, sam-10, lam-1, vav-1, lin-17, cnt-2, mig-15, abl-1, dre-1, pop-1, bicd-1, ldb-1, egl-30, unc-112, sec-16A.2, set-16, dpy-27, hst-3.2, dlg-1, egl-10,
lrk-1, atg-2, F14B4.1, syd-1, gpb-1, unc-36, uggt-1, acy-1, pkn-1, unc-83, plx-1, epg-7, lgl-1, bug-1, zoo-1, egl-46, cam-1, spc-1, cfi-1, mec-8, ebax-1, unc-70, clec-78, frm-3, C14B9.2,
myrf-2, mapk-15, soap-1, unc-73, let-526, rpm-1, tub-2, sup-37, cdh-3, gap-2, egl-27, ssl-1, rrc-1, mab-20, dpy-23, vps-50, unc-2, spat-3, syg-1, ptrn-1, daf-3, hbl-1, jph-1, let-2, daf-8,
ccep-290, let-413, jac-1, cdh-4, uig-1, hmr-1, shn-1, lrch-1, madd-2, Y67D8C.9, gck-4, afd-1, klc-2, unc-53, efn-4, kpc-1, lin-59, dgn-1, B0198.3, zfh-2, F43B10.1, exc-7, hlb-1, aat-3, jmjd-3.1,
hda-4, unc-34, tol-1, gldi-7, sad-1, apa-2, zag-1, sdn-1, sqt-3, src-1, ten-1, col-121, blmp-1, dys-1, par-1, mig-6, cwn-1, sel-2, sma-9, ceh-44, rbc-1, sax-7, ajm-1, syg-2, syd-2,
dpy-22, ceh-20, hsp-3, cls-3, dpy-17, tbc-11, lin-14, nid-1, unc-68, col-76, twk-11, epi-1, daf-1, crb-1, aex-3, ddr-1, slt-1, lin-12, lad-2, lin-10, pqn-80, sfa-1, daf-19, vab-3, grdn-1

Set: sensory neuron axon guidance (GO:0097374)
